ZNF140 (zinc finger protein 140)
Homo sapiens, DoRothEA, low-confidence levels D and E

Confidence scale: A (highest, curated) to E (lowest, predicted from motifs or co-expression)

Confidence E, positive mode of regulation (739):
COG3, DNAJC5G, TSNARE1, CNOT2, N4BP2L2, PCP4L1, HTR4, RFT1, FANCA, TLN2, TSPAN16, LCE4A, OR2L13, SLC35D2, LAIR1, FANCL, PIK3C3, APPBP2, PTPRT, ZNF585B, C10orf88, FBN3, IPO11, HSCB, GALNT6,
RPS6KB1, AKAP10, ELP2, FOXC2, ZCCHC9, BET1, KLHDC1, RPS4Y1, EPC1, SLC3A1, PLD2, RCC1, CLDN34, THUMPD2, NBPF11, ACSL1, TNNI1, G2E3, TEF, CUX1, SRSF1, LAIR2, PAFAH1B1, ARCN1, GPX6,
CEP43, SWT1, ZFP28, RBM22, MIS12, BAZ2B, TPM3, C1orf52, NOL11, CRIPTO, IL40, LILRB5, ANK3, ZNF10, MICAL3, FASTKD4, RBBP8, HELQ, CRK, TIGD7, GABPB2, NEK6, ZNF512, MAGEA1, SUPT20H,
PCID2, GTPBP10, TLCD2, NR1D1, XYLB, UBXN10, FRYL, DIP2B, ZNF211, MAPK8, OSBPL3, CIMIP2A, ZNF558, DIRAS2, MORC3, KMT5B, SLC68A1, ZSCAN26, DENND2D, AFTPH, LAD1, ZNF606, ZNF586, TTC19, NVL,
WDR75, ALKBH1, ANO10, CRAMP1, PIGX, ZNF280D, TTC21A, MON2, NOL8, ZSCAN9, PPT1, DRC8, TIA1, ZFP62, LIPT1, NEBL, ZNF45, TXLNG, NBPF9, ZNF222, MAP7, RFPL1, ARHGAP42, ESYT2, ZNF565,
MAGIX, BCR, TMEM59, LRIF1, TSTD3P, SLC35E2A, ZNF638, ZNF567, FAS, ZNF37A, ZNF548, IL18, SS18, ECE2, N4BP3, CLRN3, IARS1, ZNF343, FHAD1, ZNF510, RAB23, MED4, INTS4, HSPBAP1, GSDMD,
NOD2, DNAJC13, CARNMT1, KAAG1, SMARCAD1, CDKN1A, ZBED8L, SOSTDC1, ITFG2, ZNF263, LPO, UIMC1, SCN7A, COPS5, PSTPIP2, ZFP64, KANK4, ZNF474, PWWP2A, EED, ABHD5, GALNT11, RUFY2, GIGYF2, TIAL1,
PPP1R12C, ADH1B, ZNF202, ZNF226, ZFYVE16, ZNF133, ZNF354B, ASTN2, SPDYA, CCNT2, ZNF443, ZNF471, TMPRSS4, MFSD8, POM121L12, ARMCX3, TSPAN7, ZNF248, BEST1, KIF22, CENPC, RBL2, ACAT2, ORC4, RAD51D,
ARSG, PEX13, DOC2A, CRY2, SERPINA3, ZNF875, ZSWIM7, ZNF571, PAN3, IQCB1, STK31, TRHR, TOB1, TPPP, GXYLT1, PMS1, ZNF518A, HMGCL, CLEC2A, KRIT1, EIPR1, ANKS4B, SOS1, GARNL3, TRIM39,
OFD1, ZBTB33, MTERF4, FPR2, HERC4, PLEKHA5, PHF14, DMTF1, ZNF17, RBMX, ZNF830, RAB27A, KATNA1, R3HCC1L, LST1, WDR5B, MARCHF7, ZNF136, ANKRD49, C12orf56, SEC16B, DMRTA2, LY75, SYT17, ZNF181,
SLC17A7, ACTRT1, FAM240A, SPEF2, ADPGK, SLC35E2B, CARD10, SPIN1, CNOT7, ARPP21, NCBP1, P2RY11, HOOK1, HMGN3, RAI14, PYGM, SPECC1, CARD6, COPS9, TAF10, SLC29A3, NDST2, CBLN1, ZBTB35, ZNF260,
ARFIP1, TUBE1, ZNF761, MSANTD4, ALDH1L1, PAXBP1, ATG12, SPRED3, HNRNPUL1, ATL2, DGLUCY, ANO6, THAP9, RARS2, ATF7IP, PRSS35, ZNF26, FADS6, S100PBP, XG, CD200R1L, ZZEF1, TSLIG2, DDX18, ZNF234,
CAV2, EXOSC3, ZNF91, PAGE4, ZNF615, IKZF5, AMMECR1L, PRPF38A, LATS1, GPALPP1, BAP1, REST, HIGD1A, ZNF112, WDR83, ACTR6, PARVA, ALG13, FIRRM, ZNF674, NEK11, CORO7-PAM16, BCL2A1, ZNF529, KIAA0753,
C18orf32, STT3A, SAMD14, METTL14, ZZZ3, ANAPC4, CEP350, ANO2, SLC5A12, HIPK2, ZNF283, BTN3A1, NIPAL2, MVB12A, ABCA5, MTO1, NOS1, IQCF6, TCN1, PMS2, RASSF2, MYOF, TANC1, TMEM131, OSBPL7,
SUCO, CRLF3, AK3, ENPP1, ZGLP1, FBXO39, RBM48, PALS1, ZNF322, ACKR3, ZNF829, VPS36, ALG3, PCNX4, CTTN, LYPLAL1, GAL3ST3, STOML2, GFPT1, C1orf116, LAMC3, RSRC2, NUP54, SELPLG, MCM9,
NSUN6, ZBTB26, MAP3K7, MLH3, TBXAS1, KIAA1328, ZC2HC1B, OSGIN1, ZNF644, TTYH3, RBAK, RFPL4B, FGFR1OP2, SPMIP6, NAA11, DZANK1, CMTR2, METTL4, SRSF6, E2F5, WDFY4, ACTA2, IFNA2, CENPA, TMEM170A,
MTERF3, MRGPRX1, EDRF1, ECT2, SLAIN1, MRAS, PPARG, WDR35, PAPOLG, ZNF225, RNH1, TASOR, NLRP13, ABITRAM, KLHDC8B, PIWIL3, UBN2, ISX, SYNCRIP, LRRC8E, PCDH9, ZNF506, HDAC5, CLCA4, MAGEB4,
PUM2, KRABD4, ZNF268, CLCC1, C1QTNF9B, GCNT2, HIVEP3, ARPC3, ABRAXAS2, FBXL7, BRF1, AMFR, TTC17, TMEM67, ZNF141, IDE, CYTH3, TTPAL, NSL1, ARHGEF28, RADIL, SH3YL1, PHF11, ZNG1F, RPL26,
ULK1, SS18L1, SWI5, PDIA5, ODR4, ZNF841, FCRL5, CWC22, KLHL9, MSANTD2, SASS6, PPIL4, CDC23, ZNF383, FAM120A, DNAJC16, ZSCAN30, SPART, PCBD1, TRAK1, RILPL1, ZMYM1, PSMC5, AP4S1, NUP85,
XTBD1, U2SURP, GALNTL5, CCDC30, SLC35D1, SNRPA1, NEURL3, ZNF195, PHKA1, GABPA, ZNF568, ADPRH, SCN8A, CTDSPL2, ZBTB49, TUBD1, ZHX3, ZNF350, IFT54, AMBP, MRPL27, VPS53, DDX55, ZNF559, USP4,
ZNF780B, ZDHHC6, OR8G5, MINDY3, TRMT10C, DHRS4, ZNF582, CEMP1, DDX42, CRPPA, ZMYM5, SEC22A, ST7L, SOS2, CYP1A1, ZBED5, PGAM5, GSDME, C5orf63, PRSS21, CREM, SQSTM1, CCDC14, MBTD1, CDH13,
FAM149B1, MCMDC2, C2CD3, THOC1, SH2D4B, NECAP1, PUS10, PCDHGA2, ZBTB1, ZNF7, ERLIN1, CDK13, HDAC4, DCAF17, WDR33, RAB7B, MED17, RPH3AL, ZNF274, LY75-CD302, ZCCHC8, NLN, TMEM191C, IPO7, CEPT1,
TGDS, PLEKHA1, SEMA7A, AP3B1, ZNF543, NBPF15, ZMYM2, POGZ, TBCE, RNF216, PRPF39, DNAJC27, GPBP1, DCAKD, TMEM150B, RBM26, ZNF254, NMD3, REC8, GPATCH1, DHRS4L2, NPW, MYNN, RNF114, CRB1,
CHORDC1, ESCO1, CARMIL3, CCDC66, RPL27, FNTA, PRRC2C, ANGEL2, SMARCA4, NUP42, ICE2, ASMTL, EIF2D, MAP3K15, RASSF1, PLCZ1, ABCA9, TRIM52, BGLAP, ZNF713, DEPDC5, NBPF20, TRMT10B, EXOC4, ZFX,
ZNF721, RALGAPA1, ELAVL4, ZNF84, SLTM, ING3, CDC16, ABHD18, RTTN, CPSF7, PI3, SPATA8, CEP162, ZNF782, MED6, SDC2, TRMT13, FSCB, LMAN2L, WWP1, NPLOC4, CXCL1, EGR2, AK2, GNL1,
GCFC2, KIN, FADS1, CCDC174, GPR62, KDM3B, SATB2, IFT22, LRRC72, ALDH7A1, RCHY1, CXCL11, ANP32A, TEX261, IFI27L2, DAPK3, RBM5, MEF2A, GLIS3, CACNA1G, ZNF549, BDH1, MTCL1, MACF1, PPEF1,
FRK, FAM133B, RBM39, IFNL2, JHY, ZNF793, KATNBL1, PML, RPAP2, GLOD4, RASAL3, VPS54, WRAP53, EVI2B, GTF2A1L, EPS15L1, HEATR1, GSTP1, ZNF227, ZNF502, MAN2B1, SOD2, VPS50, CHD3, FTSJ3,
ARMC10, MIMS2, TMEM161B, GOPC, SEC31A, TMEM260, BCL7C, MTERF1, CYB5R3, POLB, ZFAND1, PIBF1, GALNT15, NRROS, SRSF3, RBM23, PEX5, CEP95, SLC35B3, CDCA4, ZNF708, EHMT1, CRBN, SRSF7, DTWD1,
GALNT2, PPWD1, BCAS4, LIN7A, CARHSP1, PHF20L1, LYZL2, ZNF493, TRA2A, PTPN2, PCMTD2, DNAL1, DHRS2, CCDC116, RAPGEF6, ZMYM6, ZNF341, NUP35, ZNF527, SERPINB6, LMOD3, METTL15, TEKT5, CES5A, GP6,
TATDN3, ZNF705D, C18orf21, BCLAF1, SENP7, EIF4EBP1, ABHD16A, BTN3A2, OTOF, ZMYM4, ZNF525, UVRAG, PRPF3, BUB3
